Transcription factor: ZBTB40 (zinc finger and BTB domain containing 40)
Species: Homo sapiens
Database: ChEA3 tissue library, lymphatic
Content: genes co-expressed with the factor in samples of this tissue

Co-expressed genes (300):
NLRP1, NKTR, BTN3A1, CYTH1, FNBP4, TRIM66, DNHD1, CCDC88C, NLRC5, KHNYN, RP4-816N1.8, JADE2, MLLT6, STX16-NPEPL1, MECP2, WASH5P, BTN3A3, PIANP, JMJD7-PLA2G4B, TRAPPC10, PCNX2, TRAF1, UNKL, GOLGA2P5, RASAL3,
FCHSD1, RNF44, CEP120, RASA3, ATP8A1, ARHGEF1, TUBGCP6, AKNA, WIPF1, ZNF740, RP11-686D22.10, OGT, ARHGAP45, CREBZF, CBX7, SIDT1, LENG8, MYSM1, DNAH1, MTERF4, SFI1, OGA, FAM78A, ETS1, KDM2A,
IRAK4, ANKMY1, IKZF3, UBAP1L, KIF21B, PNMA3, AC093162.5, ANKK1, HCG4P11, RUNX3, RAB11FIP4, PASK, IKBKB, ZNF548, RASA4CP, ALOX12, BICDL1, ZNF783, ENTPD4, ZNF831, SLC35E2B, GPR155, RBM33, CNOT6L, TRAV35,
TNK2, VPS39, GMIP, NSUN5P1, EEIG1, ZBTB25, DIDO1, FYN, AC004985.12, PLCH2, SLFN14, AKAP17A, MTX3, ATM, AP000347.2, ACSS1, RP13-93L13.1, ERCC5, VMAC, FLYWCH1, ZFP36L2, ANKHD1, OTULIN, FBXL16, SECISBP2,
MSL3, PRRC2B, PIK3IP1, MARCHF9, GIMAP3P, SAFB2, KLHL36, KMT2B, PRSS53, EZH1, SF3B1, HCG4, NTNG2, SYNGAP1, PBXIP1, CELF1, ANKRD13D, MAGEE1, NPHP3, SF1, TATDN2P2, MAP3K14, ZNF276, TRAV3, DDX17,
ACIN1, MAU2, BRD9, CBFA2T2, PCSK7, PPP1R16B, POU6F1, RNF19A, KDM2B, NTN5, CD84, HNRNPH1, TRAV27, PPP4R3A, AHSA2P, CLEC2D, BICRAL, ASXL1, RAPGEF1, MRNIP, PARVG, CD6, CARMIL2, SPOCK2, PPP2R5C,
RP11-261C10.7, SBF1, TMEM63A, SETD1B, TEKTIP1, SGSM2, ZNF865, OSBPL7, MPHOSPH8, SUN2, IL10RA, POLG2, RP13-346H10.2, INTS6L, ABCC10, MAP4K2, TRIM14, HLA-F, OLFM5P, TRAV24, HELB, OBSCN, EMB, SIGLEC18P, TMC8,
RNF166, COLGALT2, CARNS1, EPB41, KLHDC4, POU5F1P3, TATDN2, ZNF862, BICRA, SMAP2, SETD1A, RP11-274B21.4, BTAF1, TIGIT, LAX1, JAK3, SUGP2, RP11-553L6.3, OTUD3, RNF216, GSDMB, ERMN, MAP3K5, SNRNP200, ITK,
DENND1C, CASP8, HLA-E, TRBV10-1, TRRAP, FBXO3, PIK3R1, EVL, ZC3H12D, BRD2, RP11-757O6.6, RXRB, TRIM22, SRRM2, PDE3B, HPS4, STAT5A, DCAF8, RTP5, TSC1, MYO9B, NFKB2, ABHD17A, SIK3, CHD2,
SYNRG, LFNG, CTDP1, KRR1P1, TRANK1, UNK, NLGN3, DPEP2, TRAV20, CYLD, YTHDC1, FMNL1, CC2D1B, PLEKHG2, POLG, WDR59, FBRS, CD5, FAM53B, NPIPB5, TMEM86B, CREBBP, MAN2B2, DENND4B, ARHGAP27,
TRAV38-1, GDPD3, U82670.9, SZT2, ZNF767P, LPIN2, SUDS3P1, NBEAL2, SLC4A7, SPG11, ZNF655, SEMA4D, DCAF16, CEP250, ANKLE2, CRYBG1, CXCR4, CLIP4, NPIPB4, SMCHD1, ANO9, GIGYF1, TNK1, EIF2B5, TRAV12-2,
CSNK1G2, MAPK8IP3, WDR91, TRBV25-1, ARL10, DIP2A, AC011816.1, HNRNPA1P49, CMTR1, TRBV2, RP11-274B21.3, PRM3, PTPRC, MADD, XPO6, EPM2AIP1, RINL, ZZEF1, CLUHP3, KANSL1, TTC12, GPRIN3, FBXO44, CALY, FAM193B
